KOSC2
Homo sapiens, Harmonizome dataset DepMap CRISPR Gene Dependency

Oral Cavity Squamous Cell Carcinoma cell line (Cancer Dependency Map)

Link: https://depmap.org/portal/cell_line/ACH-001543
Set type: cell line
Association: gene-cell line associations by sensitivity of cell line to gene knockdown
Measurement: relative cell proliferation

Genes (593):
GPR141, SYTL3, TASOR, DMRT1, INPP5J, TNFRSF1A, RIC8B, YIPF6, SLC43A1, LPAR3, POU3F4, VN1R2, SLC8A2, WDR13, IRGQ, ZDHHC20, TNNC2, EOLA2, FOXJ1, CIMIP1, FBXO17, CELSR3, NPTX2, SLC35A3, AVEN,
GDF3, DOK4, SLC50A1, CYB5R1, OR5J2, ITGAM, COL4A4, RCSD1, CMKLR2, DUSP12, CDKN2D, PLA2G2A, CEP19, AVPR1B, MORC2, GRM2, GOLGA7, TENT5B, KCNJ10, RARRES2, YIPF7, PPEF2, RDH5, SDK1, RBM15B,
SNX5, ABRACL, CRAT, CNRIP1, TMEM102, PCDHGB4, CABP2, ITGAL, PZP, ARHGEF39, ADPRHL1, GLMP, FBXO41, ANKRD13D, SIPA1, POMT1, MADCAM1, RSRC1, CNNM3, FITM2, SIRPD, GPSM1, IAH1, FOLH1, CYP8B1,
PCDHGA3, PRKCZ, PSMD10, ALKBH3, GRM5, SLF1, SRC, RFLNA, PRR32, SCD5, ACAP2, DEFB116, IL5RA, TMEM141, RBBP8NL, SRXN1, PCBP4, BCAR3, RAB41, TPRG1, TMEM150C, NMB, ZNF649, HDDC3, TBX10,
PLXNB2, MYL6, SMPD3, CALCOCO1, SLC6A7, CD151, ZDHHC23, TEKT3, TCTN3, KHDC1, EXOC3L1, GPR108, ZFYVE16, C4orf17, HIPK4, MAP3K6, KLHL25, PARVG, TSC22D1, PSMB10, EDC3, CCDC142, CLEC2A, CDKN3, HECW1,
CAPRIN1, SERPINH1, TSPAN18, PLCB3, TNFRSF25, GRHL2, ASCC2, OR4C13, ACP7, OR4C12, CYTIP, IFI16, AP5Z1, TP63, CNTNAP3B, PPP5C, STARD10, FBXW2, EDF1, PHOX2A, ZMYM3, SKIC3, GPR20, CCDC85A, STAT1,
SLC68A1, OR4D11, RBFOX2, RAB35, MYADML2, SLC2A5, STAC2, PPP1R35, MTCH1, TESC, PTPN1, HPR, FREM2, ZNF582, MPHOSPH8, SFRP4, SIN3B, TP53I11, PTPRJ, CYB5R3, KLHL27, ADAMTSL4, IL1RN, ETFB, DBP,
CARHSP1, TOMM5, KREMEN1, TTC23L, OLFM3, ATF7IP, PSKH1, NPAS1, FCHSD2, MVP, CDH16, KCNS2, SEPTIN11, MORN4, SSNA1, TMED4, CASP14, NAA40, AMOTL1, REXO1, C2CD5, DKK3, SLC22A11, TMEM151A, ZBTB7B,
CFAP107, FGF4, ZNF226, LEO1, HORMAD2, ARFGAP1, SLC7A14, DUSP10, DACT1, ATP13A1, PTGIR, TBX6, CFAP44, NBN, EIF5A2, LAMP5, SORBS3, MFSD1, FBXL20, CDS1, LACTB2, FGFR1OP2, OSBPL9, HNRNPH3, HOXC13,
KRT73, ATP6V0E1, BCAP31, DCP1B, HSD3B7, ARID4B, AGGF1, CIMAP1B, STARD9, EXOC4, HAS3, NOXA1, C19orf12, AFM, SLMAP, DLX1, DBNL, DHRS3, CHST8, NTNG2, COG5, CERCAM, ECM2, DMAC2L, KCTD13,
ITGA2B, CETP, CRACDL, S100A1, ZPLD1, GANAB, G3BP1, STK36, DKK2, NAA80, NEK8, IL36A, C5orf15, TEAD4, HIVEP1, TMEM128, ARRB2, VMAC, ALG6, CALHM3, PFKFB4, TAF4, KRT27, TAF11, ODR4,
FSHR, PCDHA7, LHFPL2, RHOXF2B, AHSP, RESP18, GSTP1, ZCWPW1, GABRG1, TBC1D9, BRI3BP, PACS2, RGSL1, ARID5B, PTPRS, NSD1, TTC3, HMGN4, TMEM200C, FYTTD1, DPH2, TUBB3, RAPGEF4, PODN, ZSWIM2,
HLA-F, SSR2, NUDCD1, JTB, ZBTB39, ARAP1, DUSP8, FAM222A, C1QTNF6, ITGB1, MYBPH, PLCB2, LMOD2, SLC22A7, CDK5RAP3, ACTN1, CEP89, SETD1B, TNKS, PROB1, GABRD, S100P, DNAJA2, DNTTIP1, P4HTM,
DCST1, MOV10, LHX4, NKTR, BTBD17, NUDT11, SKIC2, SLC27A4, IZUMO2, PPP2CB, WDR86, DNPH1, CEP43, ZNF662, CTSK, FAM89B, EIF4E2, P4HA3, DNAJB12, TMEM174, ZNF843, PHPT1, IER3IP1, SFXN2, NECAB1,
FAM171A2, ALKAL1, JUND, OR1Q1, ASIC5, PCDH17, ABI3, USP35, APBB1IP, PLEKHO1, CDHR2, ZFR2, TMOD3, KHDC1L, NKAIN1, CD40, FAM217B, POLDIP3, OAS2, KANK2, WDFY2, NTNG1, GRHPR, PGPEP1, LYZ,
AUP1, ZNF382, ATP4B, LGMN, KLRC2, COL17A1, RABGAP1L, PPME1, CHRNB1, PIP5KL1, PPP2R2A, ENOPH1, ZWILCH, FUCA1, DBN1, BLTP3B, ABCG2, ZNF621, POC1A, HTR1E, TULP1, PDGFRB, HMGCL, ACOT2, PTCHD4,
GPR62, PFDN4, FUS, OSR1, TMEM179, RBFOX1, EGR2, NAB1, IGSF3, GPX3, TRIM16, UFSP2, OLFML2B, DPY19L2, GPR17, DAPK3, GSC2, RNF114, OR4C15, DIAPH3, TAS2R41, ISL1, TTC19, TBC1D10B, CELA3B,
LTK, ERBB2, PTK2B, L3MBTL3, LCMT1, OR10Z1, WNT6, XRRA1, SNRPA, RBM15, AARSD1, SMIM1, TCIRG1, C19orf47, C22orf31, CHRNE, CAPZA1, OR5AN1, ZNF280A, NEUROD2, PIERCE1, CIBAR2, SLC29A4, CMTM1, PABIR2,
TGFBR1, SAMD4B, SLC12A3, H4C5, KCTD16, ELK3, TMT1A, GPC6, RBMXL3, CNOT12, RFFL, TECR, IGHMBP2, SIX5, H4C2, TRAF1, CPTP, RABL2A, ABHD12B, DDX31, MTDH, SH3BGR, COX6A2, CDIN1, FLYWCH2,
TBC1D10C, VPS53, IFT74, TMEM165, ATXN7L3, POM121L12, EFCC1, H4C9, PAXIP1, TM7SF2, COMP, ADAT2, SLC13A5, RB1CC1, KIF22, EPCIP, TRIM39, RBPJL, CCL26, POLD4, KCNH2, KHSRP, TAX1BP3, SLC16A8, UCN3,
H2AC21, CHST4, SLC2A4, PKN3, MZB1, CCDC14, PGAP2, PC, CYB5B, SP1, CEPT1, MAGEA12, TFAP4, DHRS11, LGALS7, XAGE2, ZSCAN20, TM9SF2, OR9Q1, ACSL3, ST8SIA6, LARP4, IRF2BP1, B3GNT9, CDHR1,
SUGP2, ATP11B, BCAR1, TMEM171, RRM2B, ZNF784, CD300LG, HES7, GOLPH3, MYBPC3, DAPK1, PGM3, SPART, NCOA4, LMTK3, CYB5R4, FST, PCDH15, ACP3, PPHLN1, ATG9A, ADAM11, DNAJB13, PCP2, SUSD5,
LCN15, SGMS1, AARD, CST9, TBL1XR1, HSPA14, ACSS2, BLMH, OPA3, HMGN1, ACAN, LCE3D, SLC25A41, PHETA2, SAMD7, IRGC, TAAR8, TEDC1, COLEC11, KDM5A, REXO5, NSMCE4A, DNAH9, BLTP2, BBLN,
POMK, SMURF2, RANBP9, INHBE, STXBP5L, TYSND1, AADACL2, MOB3B, STAG2, ARHGEF7, TXNRD2, FGF19, UFL1, HAL, CDKN1B, TMEM125, TMEM119, KCNJ3
